Organism: Mus musculus
Source: SMPDB, Enrichment Map gene sets
Note: members projected from human orthologs

Genes (40):
Atp1a2, Prkaca, Kcnj8, Kcnh2, Cacna2d2, Kcnd3, Kcne1, Adrb1, Kcnq1, Kcnj11, Sntb2, Cacna1c, Cacna1g, Chrm2, Tpm2, Snta1, Scn5a, Kcnj3, Dlg1, Atp1a1, Kcnj5, Cacnb1, Atp2a2, Kcne2, Atp1a3,
Abcc8, Sntb1, Kcnk1, Atp1b2, Slc8a1, Atp1b1, Prkar1a, Hcn4, Kcnj2, Kcna5, Ryr2, Kcnj4, Atp1b3, Abcc9, Cacna1h

Pathway: Verapamil Action Pathway
Identifier: SMP0000375
